Myositis Ossificans
Homo sapiens, miEAA, MNDR precursor

microRNAs (12):
hsa-mir-1184-1, hsa-mir-124-2, hsa-mir-124-3, hsa-mir-151a, hsa-mir-1972-1, hsa-mir-203a, hsa-mir-371a, hsa-mir-451a, hsa-mir-486-1, hsa-mir-509-1, hsa-mir-663a, hsa-mir-664a
